Organism: Xenopus tropicalis
Source: Alliance of Genome Resources disease annotations
Evidence codes: IEA electronic annotation

Associated genes (1):
- cyp7b1 (cytochrome P450 family 7 subfamily B member 1): implicated via orthology, IEA based on CYP7B1 (Hsa)

Disease: hereditary spastic paraplegia 5A
A hereditary spastic paraplegia that is characterized by progressive muscle weakness and paraplegia and has material basis in mutation in the CYP7B1 gene on chromosome 8q12.
Identifier: DOID:0110810
Synonyms: autosomal recessive spastic paraplegia 5A; autosomal recessive spastic paraplegia type 5A; SPG5A
Parent terms: is a autosomal recessive disease; is a hereditary spastic paraplegia
